MHC class I protein complex binding
Macaca mulatta, Gene Ontology annotations

Binding to a class I major histocompatibility complex.

Identifier: GO:0023024
Parent terms: is a MHC protein complex binding
Aspect: molecular function
Evidence codes: IBA biological aspect of ancestor; IEA electronic annotation

Genes annotated directly (1):
- TAPBP (TAP binding protein): enables, IBA

Genes annotated directly: enables, IEA (5):
CD160, TAPBPL, KLRC2, CD8A, KLRD1
